Organism: Homo sapiens
Source: MSigDB 2026.2.Hs, Human Phenotype Ontology

Members (17):
DDX59 SUMO1 WNT10A FGF3 CHSY1 IRF6 GREM2 APC MSX1 WNT10B FGFR1 PAX9 KDM1A LRP6 TGFA EDARADD EDA

Gene list: HP_ABNORMAL_CANINE_TOOTH_MORPHOLOGY
Abnormal canine tooth morphology. An abnormality of canine tooth. [https://orcid.org/0000-0002-9338-3017]
Exact source: HP:0011078
